so (sine oculis)
Drosophila melanogaster, TransmiR v3, ChIP-seq

Level 1: binding at a predicted promoter (2):
- dme-mir-2493
- dme-mir-282
